Organism: Homo sapiens
Source: Harmonizome dataset GeneRIF Biological Term Annotations
Set type: biological term
Association: gene-biological term associations from literature-supported statements describing functions of genes
Measurement: association by literature curation

Genes (95):
ADCY3, ADCY6, AFP, AKT1, APLN, BGN, BIRC5, BRAF, CA4, CALCA, CAMTA1, CCNA2, CCND1, CD1D, CD83, CDKN1A, CEACAM1, CEACAM5, CEBPB, CGA, CYP11A1, CYP19A1, DCN, DPP4, EGFR,
ENO2, ESAM, FGG, FLT4, GJA1, GNAS, GPC3, GSTM1, GSTT1, HGF, HIF1A, HK3, IGF1, IL13, IL17A, IL4R, IL6, IL6R, KCNJ6, KDR, KRAS, KRT19, KRT20, KRT7, LGALS3,
MAD2L1, MET, MIR130B, MIR146B, MIR155, MIR17, MIR190A, MIR221, MIR31, MIR95, MMP1, MMP12, MMP3, MMP7, MUC1, MUC16, NEWENTRY, PGR, PODXL, POSTN, PTEN, QPRT, RELN, RET, RHO,
RND3, SERPINA1, SERPINB3, SH2D4A, SLC5A5, SSTR2, STAT3, TERT, TFF3, TG, TGFB1, THY1, TNFRSF8, TNFSF8, TRIM28, TSHR, VCAN, VEGFA, WNT1, WWTR1

Gene set: nodules
